blood vessel endothelial cell, blood vasculature
Homo sapiens, Human Reference Atlas ASCT+B tables

Located in: left inferior pulmonary vein; left superior pulmonary vein; pulmonary vein; intersegmental pulmonary vein; subsegmental pulmonary vein; pulmonary venule; bronchial capillary #2; intra-acinar venule; post-alveolar capillary; right inferior pulmonary vein; right superior pulmonary vein; aorta
Organ: blood vasculature
References: Clark AR, Burrowes KS, Tawhai MH. Contribution of serial and parallel microperfusion to spatial variability in pulmonary inter- and intra-acinar blood flow. J Appl Physiol (1985). 2010 May;108(5):1116-26. doi: 10.1152/japplphysiol.01177.2009. Epub 2010 Jan 28. PMID: 20110543; PMCID: PMC2867543.; https://doi.org/10.1152/japplphysiol.01177.2009; PMID:12169487; PMID:32119400; Jain D, Chakraborty K, Shivanaikar S. Gingival Micro Circulation: Nature of Vasculature. RGUHS Journal of Dental Sciences. 2023. 15(2):1-8. doi: 10.26463/rjds.15_2_21.

Gene markers (4):
TEK, TIE1, PECAM1, CDH5
